papillary renal cell carcinoma cell
Homo sapiens, Harmonizome dataset TISSUES Text-mining Tissue Protein Expression Evidence Scores

A type of kidney cancer that accounts for 15 to 20% of renal carcinomas. It occurs in both sporadic and familial forms. Hereditary papillary renal carcinoma is characterized by the development of multiple papillary tumors in both kidneys. (BRENDA Tissue and Enzyme Source Ontology, BTO_0003497)

Set type: tissue
Association: protein-tissue associations from automated text-mining of biomedical literature
Measurement: association by text-mining

Genes (8):
TNFRSF6B, NFAT5, MMP7, CLCN5, ITGA4, TFE3, PLAU, IL2
